Set: Liver-plasma Cell
Species: Homo sapiens
Database: Enrichr library Tabula Sapiens
Set type: marker genes of a cell type
Resource: https://tabula-sapiens-portal.ds.czbiohub.org/

Genes (101):
ACTG1 ALB B2M BTG2 CD74 CYBA DERL3 EEF1A1 EEF1B2 EIF1 FAU FGB FTL HLA-DPA1 HLA-DRA HSP90B1 IGLL5 JCHAIN JUN MT-ATP6 MT-CO1 MT-CO2 MT-CO3 MT-CYB MT-ND1
MT-ND2 MT-ND3 MT-ND4 MT-ND4L MT-ND5 MZB1 NACA PPIB PTMA RACK1 RPL10A RPL11 RPL12 RPL13A RPL14 RPL15 RPL18 RPL18A RPL19 RPL21 RPL23A RPL26 RPL27A RPL28 RPL29
RPL3 RPL30 RPL32 RPL34 RPL35 RPL35A RPL36 RPL37 RPL37A RPL39 RPL41 RPL5 RPL6 RPL7A RPL8 RPL9 RPLP0 RPLP1 RPLP2 RPS11 RPS13 RPS14 RPS15 RPS15A RPS16
RPS18 RPS19 RPS2 RPS21 RPS23 RPS24 RPS27 RPS27A RPS28 RPS29 RPS3 RPS3A RPS4X RPS5 RPS6 RPS7 RPS8 RPS9 RPSA SEC11C SERF2 SSR4 TMSB10 TMSB4X TPT1
XBP1
